Organism: Mus musculus
Source: miEAA, NPInter mature

microRNAs (4):
mmu-miR-365-3p, mmu-miR-532-5p, mmu-miR-6339, mmu-miR-6386

microRNA set: NONMMUG042388
